Transcription factor: Aff4 (AF4/FMR2 family, member 4)
Species: Mus musculus
Database: TFLink, small- and large-scale evidence

Targets (615):
Abcg1, Acot13, Acp6, Acsl3, Actb, Actg1, Agpat4, Ahdc1, Aldoa, Alg13, Amd1, Amotl2, Anp32a, Anp32b, Anp32e, Ap4m1, Apoe, Aqp3, Arhgef2, Arid1a, Ark2c, Arl15, Arrdc3, Asns, Atp5f1b,
Atp6v1a, Atxn2l, Atxn7l3, Azin1, B3galt4, B3gnt2, B4galt6, Bahcc1, Bcat1, Bcat2, Bcl3, Bcl7a, Bend3, Birc2, Birc6, Bola1, Brd2, Btg1, Btg2, Calm1, Calm2, Calm3, Catsper2, Cbx5, Cbx7,
Ccn2, Ccnb1, Ccnd1, Ccne2, Ccnl1, Cd68, Cd9, Cdc42se1, Cdc73, Cdh1, Cdk5rap2, Cdk9, Cep95, Cggbp1, Chd2, Chtop, Cic, Clhc1, Cltc, Cnot8, Cnpy1, Commd5, Cox20, Cradd, Crebzf,
Cripto, Ctbp2, Ctnnd1, Cyfip1, D930048N14Rik, Dapk3, Daxx, Dbf4, Ddit4, Ddx39a, Ddx3x, Ddx6, Dedd, Dgkh, Dnaja1, Dnajb14, Dnajb4, Dnmt3b, Dpagt1, Dppa5a, Dpy30, Dsg2, Dst, Dusp1, Dusp6,
Dynll1, E2f3, Eapp, Eed, Eef1a1, Eef1b2, Eef1g, Eef2, Egr1, Eif1, Eif2s2, Eif4a1, Eif4a2, Eif4e2, Eif4g2, Eif5a, Elovl6, En2, Enah, Eno1, Ep300, Epc1, Epha2, Epop, Esrrb,
Etf1, Etl4, Etnk1, Etv4, Fam169a, Fam169b, Fblim1, Fbxo36, Fbxo38, Fbxo5, Fem1b, Fgf4, Fgfr1, Fscn1, Ftl1, Fut9, Fxr1, Fzd5, G3bp2, Gabbr1, Gadd45g, Gapdh, Gatad2a, Gbx2, Gcn1,
Gdf3, Gemin7, Gid8, Gldc, Glud1, Glul, Gm10382, Gm21992, Gm37988, Gm49342, Gpa33, Gpbp1, Gpi1, Gpx4, Grcc10, Grik3, Gse1, Gtf2a1, Gtf3c6, H1f1, H1f3, H1f4, H2ac11, H2ac12, H2ac13,
H2ac15, H2ac18, H2ac20, H2ac21, H2ac22, H2ac23, H2ac4, H2ac6, H2ac7, H2ac8, H2ax, H2az1, H2bc12, H2bc14, H2bc18, H2bc21, H2bc22, H2bc27, H2bc3, H2bc4, H2bc7, H2bc9, H3-3a, H3c1, H3c2,
H4c1, Hcfc1, Hdgf, Hells, Herpud1, Hes1, Hist1h2ap, Hk2, Hmga1, Hmgb2, Hmgcr, Hmgn2, Hmox1, Hnrnpa0, Hnrnpa1, Hnrnpa2b1, Hnrnpa3, Hnrnpab, Hnrnpc, Hnrnpdl, Hnrnpf, Hnrnph3, Hnrnpll, Hnrnpu, Hoxa1,
Hs6st1, Hsd17b14, Hsp90aa1, Hsp90ab1, Hspa5, Hspa8, Hspe1, Id3, Igfbp2, Il17d, Ing2, Ino80d, Insig1, Ints5, Ints6, Ipo7, Iqcg, Irak3, Itga6, Itpk1, Jade1, Jarid2, Jmjd1c, Jmjd6, Kansl1,
Kat2b, Kat6b, Kcnh8, Kdm4c, Kdm5b, Kiaa1522, Klf2, Klf3, Kmt5a, Kntc1, Kpnb1, L1td1, Lamtor2, Lasp1, Lbr, Lefty1, Lemd2, Lias, Lmln, Lmnb1, Lpar6, Lrrc2, Lrrc8d, Lrsam1, Lypla1,
Lyset, M6pr, Mad1l1, Mat2a, Mat2b, Mcl1, Mcm7, Med22, Mesd, Mettl23, Mfsd11, Mgat4b, Mgme1, Mideas, Midn, Mindy1, Mkrn1, Mllt10, Mllt11, Mllt6, Moap1, Mobp, Mrps18b, Msantd3, Msh2,
Mt1, Mta2, Mtcl1, Mtf2, Mttp, Mybl2, Mycn, Myl12a, Myl12b, Myl6b, Mylpf, N4bp3, Naa12, Ndufa13, Ndufa7, Ndufaf3, Ndufb10, Ndufs1, Nfib, Nfyb, Nme2, Nop2, Nop56, Nop58, Notum,
Npm1, Nr0b1, Nr5a2, Nrf1, Ntn1, Nucleolin, Nufip2, Nynrin, Otop1, Pabpc1, Pank1, Pard3, Patz1, Pbld1, Pbld2, Pcgf2, Pdf, Pdgfa, Pdia3, Pdk1, Pfn1, Pgk1, Phf23, Pim3, Pipox,
Plekha4, Plekhf2, Pml, Pnp, Pnrc2, Polr2a, Pou4f2, Pou5f1, Ppp1r10, Ppp1r15a, Prdx1, Prickle1, Prune1, Psmd11, Ptbp1, Pten, Ptp4a2, Pym1, Rab13, Rab34, Rabggtb, Rad21, Raly, Rarg, Rbbp4,
Rbm47, Rbmxl1, Rbmxl2, Rbpms, Rbpms2, Rcc1, Rcc2, Rcor2, Resf1, Rest, Rfc4, Rhbdd3, Rigi, Rnd3, Rnf157, Rpl10, Rpl10a, Rpl11, Rpl12, Rpl13, Rpl13a, Rpl14, Rpl18, Rpl18a, Rpl21,
Rpl22, Rpl22l1, Rpl23a, Rpl26, Rpl27, Rpl28, Rpl3, Rpl31, Rpl35a, Rpl36a, Rpl37, Rpl39, Rpl41, Rpl5, Rpl6, Rpl7, Rpl7a, Rpl9, Rplp0, Rplp1, Rplp2, Rps10, Rps11, Rps12, Rps15,
Rps15a, Rps17, Rps18, Rps2, Rps20, Rps23, Rps26, Rps27, Rps27a, Rps28, Rps5, Rps8, Rps9, Rpsa, Rrm2, Rrp36, Rrs1, Rundc3a, Sall4, Scd1, Scd2, Schip1, Sdc4, Sde2, Sema4b,
Sema6a, Senp3, Senp6, Septin1, Septin9, Serbp1, Serpina3i, Set, Setd1b, Setd5, Sfpq, Sgk1, Sgo1, Shld2, Sinhcaf, Skp1, Slbp, Slc20a1, Slc25a12, Slc25a36, Slc25a39, Slc29a1, Slc2a1, Slc2a3, Slc38a1,
Slc38a2, Slc3a2, Slc7a3, Slc7a7, Slc9a2, Slmap, Smad7, Smg5, Smim14, Snapc5, Snrpn, Snurf, Snx5, Socs2, Sox11, Sox12, Sphk2, Spindoc, Spink10, Spp1, Spred1, Spry2, Sqstm1, Srm, Srsf1,
Srsf2, Srsf3, Srsf5, Srsf7, Ss18, Ssr2, Stx3, Sulf1, Sulf2, Sumo1, Sumo2, Surf1, Surf2, Suz12, Tanc1, Tardbp, Tbc1d10b, Tbc1d8, Tbl1xr1, Tbx3, Tcea3, Tcf15, Tcte2, Tdh, Tdrd3,
Teddm2, Tefm, Tenm4, Tet1, Tet2, Tfap2c, Tfe3, Tfrc, Tgif1, Tiparp, Tjp2, Tle4, Tlnrd1, Tm7sf2, Tmem131, Tmem253, Tmem39a, Tmem79, Tmpo, Tpi1, Tpt1, Traf7, Trappc4, Trh, Trib3,
Trim28, Trim6, Trim8, Trip12, Trmt10a, Trp53bp1, Trps1, Tsc22d1, Ttc39d, Tti2, Tuba1a, Tubb5, Txnip, Ubald2, Ubb, Ubc, Ube2k, Ubl3, Ubqln4, Upp1, Usp31, Usp37, Utf1, Utp14b, Vangl1,
Vdac1, Vps51, Vps52, Wapl, Wasf2, Wbp1, Wrap53, Wsb2, Xpo1, Yars2, Yjefn3, Ywhaq, Zbtb25, Zbtb37, Zbtb7a, Zbtb8a, Zbtb8os, Zc3h10, Zc3h12a, Zfas1, Zfhx2, Zfhx3, Zfp219, Zfp36l1, Zfp36l2,
Zfp428, Zfp459, Zfp532, Zfp568, Zfp57, Zfp704, Zfp706, Zfp710, Zfp740, Zic5, Zmynd8, Znfx1, Znhit2, Zscan10, Zwilch
